Organism: Xenopus tropicalis
Source: Gene Ontology annotations
Aspect: biological process
Evidence codes: IBA biological aspect of ancestor

Genes annotated directly (1):
- nr2c2 (nuclear receptor subfamily 2 group C member 2): involved in, IBA

GO term: positive regulation of embryonic development
Any process that activates or increases the frequency, rate or extent of embryonic development.
Identifier: GO:0040019
Synonyms: up regulation of embryonic development; up-regulation of embryonic development; upregulation of embryonic development
Parent terms: is a regulation of embryonic development; is a positive regulation of developmental process; is a positive regulation of multicellular organismal process
Regulates: positively regulates embryo development
